URACIL MUSTARD
Homo sapiens, DSigDB

Evidence: approved drug, PubChem bioassay activity

Targets (2):
- TP53 (tumor protein p53): Potency 21.1317 uM; Ratio Potency (uM) 21.1317 uM
- VDR (vitamin D receptor): Potency 17.7828 uM
